Organism: Homo sapiens
Source: Enrichr library PFOCR Pathways 2023
Set type: genes read from a pathway figure of a published paper
Resource: https://pfocr.wikipathways.org/

Genes (9):
- CHAC1 (ChaC glutathione specific gamma-glutamylcyclotransferase 1)
- SLC7A11 (solute carrier family 7 member 11)
- APAF1 (apoptotic peptidase activating factor 1)
- MLKL (mixed lineage kinase domain like pseudokinase)
- BAX (BCL2 associated X, apoptosis regulator)
- RIPK1 (receptor interacting serine/threonine kinase 1)
- RIPK3 (receptor interacting serine/threonine kinase 3)
- GPX4 (glutathione peroxidase 4)
- SDC1 (syndecan 1)

Set: PMC7643412 F4
Study: PMC7643412
